Organism: Homo sapiens
Source: miEAA, GO Annotations indirect mature

microRNAs (38):
- hsa-miR-185-5p
- hsa-miR-4784
- hsa-miR-183-5p
- hsa-miR-6825-5p
- hsa-miR-6077
- hsa-miR-6758-5p
- hsa-miR-765
- hsa-miR-4779
- hsa-miR-18a-5p
- hsa-miR-7106-5p
- hsa-miR-193a-3p
- hsa-miR-4524b-3p
- hsa-miR-26b-5p
- hsa-miR-93-5p
- hsa-miR-3125
- hsa-miR-4644
- hsa-miR-503-5p
- hsa-miR-331-3p
- hsa-miR-17-5p
- hsa-miR-18a-3p
- hsa-miR-93-3p
- hsa-miR-4306
- hsa-miR-615-3p
- hsa-miR-6859-5p
- hsa-miR-3150b-3p
- hsa-miR-342-3p
- hsa-miR-6856-5p
- hsa-miR-193b-3p
- hsa-miR-92a-3p
- hsa-miR-484
- hsa-miR-4524a-3p
- hsa-miR-26a-5p
- hsa-miR-129-2-3p
- hsa-miR-3916
- hsa-miR-1301-3p
- hsa-let-7c-5p
- hsa-miR-324-5p
- hsa-let-7b-5p

microRNA set: U6 snRNA 3'-end processing (GO:0034477)
